Signature: Breast_Hall06_276genes_HRT
Species: Homo sapiens
Database: GeneSigDB
Description: Annotated list of 276 HRT- related genes. HRTrelated_GeneList.xls is an Excel spreadsheet containing the age-adjusted list of HRT-related genes  with links to EntrezGene and GenBank at NCBI. See SupplementaryReport. pdf for description. *Gene whose up-regulation was associated with good or bad prognosis in van't Veer et al  2002 (1) or Pawitan et al  2002 (2)
Tissue: Breast
Study organism: Human
Platform: affy_U133A
Source paper: PMID 16813654, SuppFile21

Genes (249):
RAB8A, TGFBI, C1orf115, SATB1, KIT, EEIG1, MKI67, TMEM208, RPL18, SLC29A1, SCML2, ABHD2, SIVA1, LSM4, SIAH2, IGFBP5, RHOC, C1QB, ADAP2, MGAT2, LGALS9, PLAUR, MMP11, ORMDL2, GRAMD2B,
DCAF15, EIF4G1, REEP5, PNMA8A, ZNF180, ZFP36L2, SH3GLB1, RP1-170O19.21, ANKRD6, TUSC2, ARPC5L, FLNB, SLC16A3, STXBP2, PLAAT4, MYDGF, TMEM168, TMEM255A, MID1, SNORD38A, NLK, PGAP6, RBM48, GATA6, MIR1226,
RPS29, TRIM29, SYNM, FOXC1, CD163, RP11-392O18.1, TGFB1, ADGRL2, HPN, TCAF1, RRM2, CA12, RPS10P2, PRKD3, TRPV2, NIPSNAP3B, SASH3, ARHGAP12, PHF3, AAGAB, USP48, COL4A2, HLA-C, PDZRN3, IP6K1,
DTL, CDC14B, GDPD5, KANK1, AC010724.1, AHCYL1, GTF2I, PSMA5, EIF3L, BABAM1, PCMTD2, MAPKAPK2, PDZD8, AMY1C, ARAF, TIMP1, PPP2CA, ABHD14A, SOX9, PDGFA, ZSCAN26, RPS27A, HSPA9, SNX16, PCLAF,
GRB2, GOLGA8A, QTMAN, HSPA13, PKM, AK1, RPS17, HMBS, ITPK1, PDIA3, AC073610.1, KRT14, FRZB, ZNF14, SFRP1, ATP6V0B, LAPTM5, FYN, TYMP, PROM1, SNORD58A, CDC50B, IFI30, TANK, SHROOM2,
ARF4, RPL22, LCMT2, DHFR, PTBP3, JUP, UBE2K, IL17RC, UBE2E3, GALNT3, MICB, ZFTA, CTSB, TNN, PRDX1, PRC1, COPE, GPM6B, PER3, DSC3, MAU2, RPL7, ANXA2P2, COL4A1, HLA-G,
SERPINA1, SIGLEC1, ARHGAP19, NDRG2, NINJ1, TOPORS, HMOX1, RP11-864I4.1, CDKN1C, TCF7L2, GOLGA1, TP63, PAK2, TCTA, MEF2D, NAP1L1, UBE2D2, RPS9, OLR1, FAM13A, MX2, YIPF1, THBS1, HLA-B, ACP5,
SMC4, IRF7, MACROH2A1, GPX1P1, HSPA4, FCGR1A, PCYT1A, DNASE2, TMX4, SPTAN1, SHC3, U6, ELF5, PLAGL1, C14orf93, ANXA3, C5AR1, ANXA8, AP2B1, SHMT2, ASB1, RPL4, CELF1, DST, RPL5,
CDC20, PRKCD, STC1, LARP6, FICD, NFASC, WASF3, RAB31, FCER1G, NDUFAF3, TAT, GRINA, S100A2, NDC1, JMJD1C, CFB, EXPH5, SAR1B, HOXA5, KRT6B, SPRY2, TWF2, SULF1, SQOR, UQCRC1,
ALDOA, SUMO3, NUSAP1, BLOC1S1, PDHB, ZNF750, C1QA, RBMS1, PTCH1, RPS25, RPL37, RPS17P5, GOLGA8B, KLHDC10, MRPL34, PSMB9, SOCS5, WDR1, SOBP, RPLP2, TRIM2, SPCS1, SNX1, 5S_RRNA
